Organism: Homo sapiens
Source: ChEA3 tissue library, lymphatic
Content: genes co-expressed with the factor in samples of this tissue

Co-expressed genes (300):
POGZ, PLEKHG2, ZBTB4, SETD1A, KDM6B, RBM33, SETD1B, YTHDF1, KMT2B, GSK3A, AKT2, BRD4, CREBBP, FBRS, BRPF3, BICRA, MIDN, ANKRD11, HNRNPUL1, POM121C, ZNF865, EEIG1, BAZ2A, ETS1, CPSF7,
SKI, SAFB2, UNK, POM121, INTS15, FAM193A, ITPKB, SYNGAP1, PPTC7, BRD2, ZC3H18, USP36, ATXN7, ASXL1, EHBP1L1, LARP1, PPARD, TP53BP2, ATXN2L, CRTC2, NFATC2, SMAD3, MLLT6, PNRC1, REXO1,
RAPGEF1, MECP2, PRRC2B, SPEN, TXNDC11, MLXIP, CXCR4, PRRC2A, ZFAND3, ABL1, PITPNC1, TAF4, MEN1, TNRC6A, PHF10, KDM2A, TENT4A, WDR26, BCL9L, XPO6, SIN3B, NDST2, MAP2K7, PACS1, SRRM2,
ZNF777, SRF, PHF12, GTPBP2, RNF44, AKIRIN1, MYO9B, DOT1L, CSNK1E, CXCL3, CEP120, CNOT3, ZNF609, PHF1, MED26, AGPAT3, SPPL3, PIP4P1, JADE2, RP11-274B21.1, RBBP6, TMEM131, TATDN2, GATAD2B, PFKFB3,
ZCCHC2, CSNK1D, FNBP1, SIK3, WIZ, SLAIN2, EP300, CBFA2T2, WHAMM, TP53I11, FBRSL1, PRKD2, CBX4, ZMYM3, REL, DDX42, ZNF746, FNBP4, ZNF628, MINK1, SETD5, MSL2, TRIM14, GGA2, SCAF4,
HSF1, CTD-2207O23.3, SIDT1, GABBR1, RUBCN, TADA2B, UBE2Q1, SAMD4B, QSOX2, POU6F1, KANSL1, TRIM66, GNAS, SMAP2, CDR2, ZBTB18, ADGRB1, CTD-2583A14.11, RERE, NIPA1, TBL1X, CRTC3, KDM3B, PCNX3, FAM229A,
SETD2, CLCF1, SEPTIN9, ZFP36L2, USP7, HNRNPUL2-BSCL2, DNAJB2, NFKB2, KLHL21, ZC3H7A, ZNF362, ACIN1, TAF5L, RP11-274B21.4, CLSTN1, TNRC18, TESK1, EP400P1, SLC6A16, PLXNA3, IL1B, NCOR2, ABR, FAM89B, RP11-261C10.7,
OTUD4, SRSF4, SF1, CIZ1, RING1, TNPO2, GNB1, VAC14, CDKN1B, GSDMB, CEP95, PRPF8, KDM4B, TMEM127, ETV6, PKD1P1, INPP5E, MARK2, SP1, UBALD2, EEIG2, DUSP8, ZHX2, ANKHD1, ANKLE2,
RP11-797H7.1, PATZ1, SMCR8, TOB2, USP12, TRAV8-6, ETV3, ARRDC5, WDR59, FRS3, HABP4, CIC, GIGYF1, ZDHHC8, AC009060.1, SRM, MARF1, SLC12A6, WIPF1, CD5, IQCN, SH2B1, AL691477.1, PLCXD1, USF2,
ARID5B, GNA13, PKD1P6, SERTAD2, RELB, BICRAL, CMIP, RANBP10, PPRC1, LENG8, CHAMP1, NSD3, EP400, TERF2, TENT5C, PATL1, RNF38, ARHGEF2, ZNF775, MAPK8IP3, TRAV39, TMEM268, SIRT1, SBF1, TRAPPC14,
MARK3, GGA3, ZC3H12D, CACTIN, USP24, BTBD2, PRRC2C, CCDC92, SERPINB2, TBC1D25, RXRB, KDM7A, PRPS1P2, LY6G5B, C12orf42, UBE2R2, AC004824.1, AC004824.2, CRY2, CCNT1, CCNI, COLGALT2, CYP2W1, ZCCHC14, TGFB1,
HGSNAT, LRRN2, OBSCN, LRCH1, UPF1, RAB11FIP4, ATXN1L, STIM2, PHF2, BAG6, RASAL3, TERF2IP, PABPC1P7, STAT5A, KMT2A, TRAPPC10, UNKL, DYRK1A, CD84, TNFAIP6, DDX51, PABPC1, SIPA1L1, ANKHD1-EIF4EBP3, PRDM2

Transcription factor: MEF2D (myocyte enhancer factor 2D)
